# DICOFOL

Organism: Homo sapiens
Source: DSigDB
Evidence: PubChem bioassay activity

Targets (3):
- AR (androgen receptor): Potency 48.9662 uM
- KCNH2 (potassium voltage-gated channel subfamily H member 2): Potency 39.8107 uM
- CYP19A1 (cytochrome P450 family 19 subfamily A member 1): Potency 61.1306 uM
